Organism: Homo sapiens
Source: Harmonizome
Proteins participating in complexes by manual literature curation

NRP1-VEGF(165/121) complex: NRP1, VEGFA
EIF3 complex (EIF3B, EIF3J, EIF3I): EIF3B, EIF3I, EIF3J
AR coactivator complex: CLNS1A, PRMT5, WDR77
EIF3 complex (EIF3B, EIF3G, EIF3I): EIF3B, EIF3G, EIF3I
p16-cyclin D2-CDK4 complex: CCND2, CDK4, CDKN2A
NRP1-VEGFR2-VEGF(165) complex: KDR, NRP1, VEGFA
Multisubunit ACTR coactivator complex: CREBBP, EP300, KAT2B, NCOA3
N-WASp homomer: WASL
ERCC2/CAK complex: CCNH, CDK7, ERCC2, MNAT1
Daxx-Axin-p53 complex: AXIN1, DAXX, TP53
p53 homotetramer complex: TP53
Upf complex (UPF1, UPF2, UPF3a): UPF1, UPF2, UPF3A
p300/CBP-PCAF-MyoD complex: KAT2B, MYOD1
BIRC5-AURKB-INCENP-EVI5 complex: AURKB, BIRC5, EVI5, INCENP
Rb-NeuroD1-Ngfi-B complex: NEUROD1, NR4A1, RBL1
MCM2-MCM4-MCM6-MCM7 complex: MCM2, MCM4, MCM6, MCM7
YY1-MDM2-p53 complex: MDM2, TP53, YY1
Upf complex (UPF1, UPF2, UPF3b): UPF1, UPF2, UPF3B
CNTF-CNTFR-gp130-LIFR complex: CNTF, CNTFR, IL6ST, LIFR
Hsp110-Hsc70-Hsp25 complex: HSPA8, HSPB1, HSPH1
hSIR2-p53 complex: SIRT1, TP53
Fertilin complex (Adam1b, Adam2): ADAM2
c-MYC-ATPase-helicase complex: ACTL6A, MYC, RUVBL1, RUVBL2, TRRAP
hRAD51C-hXRCC3 complex: RAD51, XRCC2
cMYC-ATPase-helicase complex: ACTL6A, MYC, RUVBL1, RUVBL2, TRRAP
Mdm2-P53 complex: CDKN2A, MDM2, RPL11, TP53
p53-SP1 complex: SP1, TP53
TorsinA-TorsinB complex: TOR1A, TOR1B
Crb1-Mupp1-Pals1-Mpp4 complex: CRB1, MPDZ, MPP4, PALS1
Ubiquilin-proteasome complex: PSMA1, PSMA2, PSMA6, UBE3A, UBQLN1, UBQLN2

Collection: CORUM Protein Complexes
